Organism: Candida albicans SC5314
Source: Candida Genome Database phenotype annotations

Genes whose perturbation gives this phenotype (2):
- ZCF29 (Zcf29p): null, homozygous diploid, systematic mutation set, strongly resistant PMID:20041210
- GUP1 (O-acyltransferase): null, homozygous diploid, classical genetics PMID:20843317

Phenotype: resistance to chemicals: increased (fenpropimorph)
Parent terms: is a resistance to chemicals: increased
